Gene set: 11493696-TableS3
Species: Homo sapiens
Database: Harmonizome dataset GeneSigDB Published Gene Signatures
Study: PMID:11493696
Link: http://genesigdb.org/genesigdb/signaturedetail.jsp?signatureId=11493696-TableS3
Set type: PubMedID
Association: gene-PubMedID associations by PubMedID of publication reporting gene signature
Measurement: association by data aggregation

Genes (60):
- CASR (calcium sensing receptor)
- MT1E (metallothionein 1E)
- MT1X (metallothionein 1X)
- KCNJ15 (potassium inwardly rectifying channel subfamily J member 15)
- SCNN1A (sodium channel epithelial 1 subunit alpha)
- S100A2 (S100 calcium binding protein A2)
- PCK1 (phosphoenolpyruvate carboxykinase 1)
- CLIC5 (CLIC family member 5)
- FABP1 (fatty acid binding protein 1)
- GP2 (glycoprotein 2)
- GLDC (glycine decarboxylase)
- UGT2B4 (UDP glucuronosyltransferase family 2 member B4)
- ACY1 (aminoacylase 1)
- GATM (glycine amidinotransferase)
- ACSM3 (acyl-CoA synthetase medium chain family member 3)
- FBP1 (fructose-bisphosphatase 1)
- KNG1 (kininogen 1)
- PIGF (phosphatidylinositol glycan anchor biosynthesis class F)
- HSD11B2 (hydroxysteroid 11-beta dehydrogenase 2)
- BBOF1 (basal body orientation factor 1)
- CALB1 (calbindin 1)
- MT1M (metallothionein 1M)
- GPC3 (glypican 3)
- PPARGC1A (PPARG coactivator 1 alpha)
- SCD5 (stearoyl-CoA desaturase 5)
- MT1F (metallothionein 1F)
- GRB14 (growth factor receptor bound protein 14)
- XPNPEP2 (X-prolyl aminopeptidase 2)
- SFRP1 (secreted frizzled related protein 1)
- DDC (dopa decarboxylase)
- ASS1 (argininosuccinate synthase 1)
- SNAP25 (synaptosome associated protein 25)
- PCCA (propionyl-CoA carboxylase subunit alpha)
- OVGP1 (oviductal glycoprotein 1)
- ATP1A1 (ATPase Na+/K+ transporting subunit alpha 1)
- MAL (mal, T cell differentiation protein (MAL blood group))
- SUCLG1 (succinate-CoA ligase GDP/ADP-forming subunit alpha)
- SERPINA5 (serpin family A member 5)
- MT1B (metallothionein 1B)
- MT1H (metallothionein 1H)
- ALDH6A1 (aldehyde dehydrogenase 6 family member A1)
- ALDH4A1 (aldehyde dehydrogenase 4 family member A1)
- ADH6 (alcohol dehydrogenase 6 (class V))
- STARD4 (StAR related lipid transfer domain containing 4)
- PLG (plasminogen)
- EGF (epidermal growth factor)
- MT1G (metallothionein 1G)
- COL16A1 (collagen type XVI alpha 1 chain)
- SLC22A3 (solute carrier family 22 member 3)
- GLYAT (glycine-N-acyltransferase)
- UGT2B7 (UDP glucuronosyltransferase family 2 member B7)
- DPEP1 (dipeptidase 1)
- HADH (hydroxyacyl-CoA dehydrogenase)
- GRK4 (G protein-coupled receptor kinase 4)
- SLC22A8 (solute carrier family 22 member 8)
- ALDOB (aldolase, fructose-bisphosphate B)
- SLC13A3 (solute carrier family 13 member 3)
- PIPOX (pipecolic acid and sarcosine oxidase)
- PAH (phenylalanine hydroxylase)
- ACSF2 (acyl-CoA synthetase family member 2)
